GO term: osmosensory signaling via phosphorelay pathway
Species: Escherichia coli K-12
Database: Gene Ontology annotations
Description: The series of molecular signals generated in response to osmotic change, as mediated through a phosphorelay system. In S.cerevisiae, the osmosensor is the histidine kinase Sln1.
Identifier: GO:0007234
Synonyms: osmolarity sensing via two-component system; osmolarity signaling pathway via two-component system; osmolarity signalling pathway via two-component system; osmosensory signalling pathway via two-component system; signal transduction during osmotic stress via two-component system
Parent terms: is a phosphorelay signal transduction system; is a osmosensory signaling pathway
Aspect: biological process
Evidence codes: IBA biological aspect of ancestor; IMP mutant phenotype

Genes annotated directly (2):
- glrK (histidine kinase GlrK): involved in, IBA
- phoQ (sensor histidine kinase PhoQ): acts upstream of or within, IMP PMID:29183977
